# calcineurin-mediated signaling

Organism: Xenopus laevis
Source: Gene Ontology annotations
Aspect: biological process
Evidence codes: IEA electronic annotation

Any intracellular signal transduction in which the signal is passed on within the cell by activation of a transcription factor as a consequence of dephosphorylation by Ca(2+)-activated calcineurin. The process begins with calcium-dependent activation of the phosphatase calcineurin. Calcineurin is a calcium- and calmodulin-dependent serine/threonine protein phosphatase with a conserved function in eukaryotic species from yeast to humans. In yeast and fungi, calcineurin regulates stress signaling and cell cycle, and sporulation and virulence in pathogenic fungi. In metazoans, calcineurin is involved in cell commitment, organogenesis and organ development and immune function of T-lymphocytes. By a conserved mechanism, calcineurin phosphatase activates fungal Crz1 and mammalian NFATc by dephosphorylation and translocation of these transcription factors to the nucleus to regulate gene expression.

Genes annotated directly: acts upstream of or within, IEA (5):
- ppp3ca.L (protein phosphatase 3, catalytic subunit, alpha isozyme L homeolog)
- ppp3ca.S (protein phosphatase 3, catalytic subunit, alpha isozyme S homeolog)
- ppp3cb.L (protein phosphatase 3, catalytic subunit, beta isozyme L homeolog)
- ppp3cc.L (protein phosphatase 3, catalytic subunit, gamma isozyme L homeolog)
- ppp3cc.S (protein phosphatase 3, catalytic subunit, gamma isozyme S homeolog)

Identifier: GO:0097720
Synonyms: calcineurin-mediated signalling
Parent terms: is a calcium-mediated signaling
